Organism: Danio rerio
Source: Alliance of Genome Resources disease annotations
Evidence codes: IEA electronic annotation

Associated genes (1):
- gnas (GNAS complex locus): implicated via orthology, IEA based on GNAS (Hsa)

Disease: ACTH-independent macronodular adrenal hyperplasia 1
An ACTH-independent macronodular adrenal hyperplasia that has material basis in somatic mutation in the GNAS gene on chromosome 20q13.32.
Identifier: DOID:0111623
Synonyms: ACTH-independent adrenal Cushing syndrome, somatic; ACTH-independent Cushing syndrome; ACTH-independent macronodular adrenocortical hyperplasia; adrenal Cushing syndrome, due to AIMAH; adrenocorticotropic hormone-independent macronodular adrenal hyperplasia; AIMAH
Parent terms: is a ACTH-independent macronodular adrenal hyperplasia; is a Cushing Syndrome
